Organism: Homo sapiens
Source: Harmonizome dataset DrugBank Drug Targets
Set type: drug
Association: protein-drug associations by manual literature curation
Measurement: association by literature curation

Genes (14):
- SLC28A2 (solute carrier family 28 member 2)
- ABCC4 (ATP binding cassette subfamily C member 4 (PEL blood group))
- ABCC5 (ATP binding cassette subfamily C member 5)
- AOX1 (aldehyde oxidase 1)
- SLC29A2 (solute carrier family 29 member 2)
- PPAT (phosphoribosyl pyrophosphate amidotransferase)
- SLC28A3 (solute carrier family 28 member 3)
- IMPDH2 (inosine monophosphate dehydrogenase 2)
- TPMT (thiopurine S-methyltransferase)
- IMPDH1 (inosine monophosphate dehydrogenase 1)
- SLC22A8 (solute carrier family 22 member 8)
- SLC29A1 (solute carrier family 29 member 1 (Augustine blood group))
- XDH (xanthine dehydrogenase)
- HPRT1 (hypoxanthine phosphoribosyltransferase 1)

Gene set: Mercaptopurine
A member of the class of purines that is 6,7-dihydro-1H-purine carrying a thione group at position 6. (Chemical Entities of Biological Interest Ontology, CHEBI_50667)
Link: http://www.drugbank.ca/drugs/DB01033
